Organism: Homo sapiens
Source: Harmonizome dataset TargetScan Predicted Nonconserved microRNA Targets
Set type: microRNA
Association: target gene-microRNA associations predicted using nonconserved miRNA seed sequences
Measurement: association by computational motif search

Genes (561):
RBM17, TOB1, OLA1, PSIP1, MPHOSPH10, BRCA2, EPOP, GON7, GPRIN3, CKS2, THPO, NCOA3, FOLR1, EIF2AK1, GUCY2C, CCL7, ZNF718, ZNF92, GASK1B, TM6SF1, ZNF273, INTS5, FLACC1, ZFP69, UBR4,
BCLAF1, KRTAP2-3, DARS1, ALG13, SERPINB9, DNAJC24, ZNF680, JUN, TIFA, GCNT4, ZNF100, MARCHF3, DHX36, RNFT2, FCRLB, HYLS1, ZNF492, PURB, AKTIP, IBTK, RFX3, KLHL20, ANGPTL3, PMS2, TTC9C,
PNRC1, GMFB, PDE3B, NUDT15, RBM5, SEPSECS, TICAM2, FAN1, RPL27A, ABCB5, GGCT, GPR37L1, ZNF90, FLRT2, UACA, ACP1, BCKDHB, ZNF596, TRMT6, TMED7-TICAM2, ZNF254, STK26, MINDY2, SLC22A2, CCDC47,
MTM1, IL13RA1, KDM4C, SH3BP5, TAF1C, F5, SLCO5A1, ZSCAN12, N4BP2L1, CYFIP1, PLEKHA3, ARPC5L, C15orf40, COMMD2, VCAM1, NFX1, NIPAL4, HEPHL1, KTI12, DNAJC9, CHST6, FXYD3, ADTRP, ZNF708, GLYATL3,
PPHLN1, ABCC2, GPR137B, PER2, KRABD5, RCAN1, MROH8, WTAP, PARS2, PREPL, NSUN3, ALPK1, MGAM, DCAF12L1, PRAMEF15, FGF21, INSC, FHAD1, TRPM8, LCMT1, RO60, ANGPT2, PIGH, SIRPB1, SRP19,
TMTC3, ZNF200, PEX12, SLF2, PRAMEF4, AGPAT5, SMC2, FAM199X, VCPIP1, GALK2, SOCS5, PRAMEF9, C2CD5, ZBTB5, STAMBP, KLF9, DOCK7, TAGAP, TIGD6, FGFR1OP2, FANCA, UTP3, PRAMEF11, ZNF605, SAMD5,
CNOT4, GPC5, PAMR1, AGXT2, CHRM2, HHLA2, LRBA, PIGO, PBLD, TARS3, DCP2, PEX26, METTL23, TPM1, PRAMEF5, TNFSF12, SLC30A8, DST, ZNF714, ANKRD27, XAF1, GATM, C1orf50, MPV17L, RESF1,
SYNE4, SLC40A1, COMMD4, TMEM182, DNAL1, TOX2, ACER1, SLC36A4, RFC1, USB1, SCD5, MTO1, STX2, PTGER3, FOXM1, YES1, ZBTB41, PTRH2, CEP44, RUNDC3B, LSM2, SRGN, ATAD3C, UPF2, JADE1,
NIPSNAP3A, IL10, SCN9A, MYCL, ZNF451, SPRR3, KERA, ICE1, ZNF124, ACTR2, PI4K2B, TUFT1, SLITRK1, CD24, IGF1R, COX11, PPP2CA, NID1, CADM2, ZNF692, ERI2, ERICH3, PRDM16, DENND1B, CALM1,
PHF20L1, ZNF264, PATE4, RHOU, GHITM, CCL22, SEC24A, THBS1, CSNK1G3, RGPD1, LIAT1, SPON2, RET, STAT1, GNAZ, ALDH3B1, HACD2, TSEN2, MTG1, ATG2B, KLF17, FEZ2, HS2ST1, GPM6B, HDDC2,
EIPR1, SNX21, MAZ, CIAPIN1, GDI2, LEPROTL1, CYP4V2, HSF2BP, THOC7, PPM1B, PIGZ, GNG2, ATXN3, SLC25A21, CCPG1, HORMAD1, CNTNAP2, VPS18, GIT2, EBAG9, PRDX6, SYN1, PPIL1, TMEM161B, ZNF501,
SRP68, TMEM229B, BBIP1, TMEM14B, NECAP1, RNF125, RNF20, RIBC1, CFAP65, ZNF578, ZNF354B, RGS6, TMEM74, TMEM131, FCRL5, MGARP, PKIB, DGKB, GRPEL2, FOXG1, TMEM64, ZBTB24, MYO1E, ZFP62, SLC7A11,
CBR4, ASCL4, GAB4, SDE2, WDR1, GPR179, ARMCX5, POLR1B, MDFI, GPR75, RIT2, PCF11, CEP152, GPR158, CENPBD1P, KCNK1, TNF, TTN, HRG, REG3G, PPP1R10, ZNF431, DIDO1, ZC3H10, PKDREJ,
BNC2, TRIQK, ZBED3, LSM8, SLITRK3, SLC6A2, HHLA1, FHIP1A, RPS6KA5, CUEDC1, MYLK4, ADAT2, MAP6D1, ACSM2A, HACD1, ZNF415, LCOR, INTS14, DDHD2, RPL15, PDIA6, PEX11G, RALA, AMN1, TPSG1,
RAB18, SASS6, POLR3A, PTX3, TM4SF18, C10orf105, NEDD4L, ITGA10, CLVS1, ZNF37A, SPTLC2, GLRA2, SMARCC1, GREB1, TBC1D24, GUCY1A1, LDAH, ZNF354A, CDH23, MCTP2, ADGRF3, C8orf82, ARHGEF35, EFCAB5, ERMP1,
TIMM21, SYTL2, CBLB, SNCA, ZNF318, CHTOP, HDDC3, ACTB, CEP70, ENAH, NAAA, ZNF417, HNF1B, MSANTD4, DSEL, PTCRA, UEVLD, KLHL4, GRIA4, RABL3, PPFIA4, COL22A1, ZNF587, SEMA5A, GOSR2,
ABRA, ZNF558, CCR5, NALCN, HJURP, DNAJC15, DEGS1, SENP6, UNC5D, ARSB, ZNF81, KIFBP, UBXN2B, UBQLN3, PJA1, PDE7B, OGT, GPD1, SSTR1, ZNHIT6, NUDT12, TRIM33, SOX1, SLC16A12, ZNF665,
NEFH, PCDHB5, MICAL2, SDR42E1, SNX10, RPL34, PHF21B, CIMAP3, NUDCD3, GEN1, SMKR1, IARS1, CTDSPL2, CC2D2B, TRIM45, KDM5A, JCHAIN, BTBD6, PRKAA2, PATE1, YIPF2, USP4, VPS26A, SERBP1, NCK2,
PHTF2, HS6ST1, FAM107B, CLNS1A, RTKN2, PGM5, MICU3, DCAF5, ANKS1B, ZEB2, PRKAA1, COLEC10, BYSL, SLC26A6, PSD4, OVCA2, FBXL19, NRM, CTBP2, PATE3, GLP1R, NPAT, PIK3R6, NUP35, ZC3HAV1,
PBXIP1, JHY, SLTM, PRP4K, ALOX5AP, ZNF260, PHLDA3, ST6GALNAC1, STAT2, RPL7L1, SRPK1, KCTD13, STARD4, BNIP3L, PPP4C, TMED5, MPEG1, NPL, SETD5, OSTM1, ZNF91, EIF3A, OLIG3, DOCK8, PLPP5,
JAGN1, LRRC57, PGP, DPH1, AGTPBP1, THRB, CIDEB, HRH4, FAM124A, TRAPPC8, SNX18, GTF2B, COL8A2, KIAA1549L, HEY2, CCDC25, ARHGAP36, LMO7, TFPI2, BPNT2, KCNIP1, RGPD4, FNDC3B, FNDC3A, CLIC4,
WDR55, SYNPO, HAUS6, ITSN2, NOS1AP, ANKRD49, SRA1, PLK2, COPS6, RAB15, CHODL, IDH3A, SNRPD1, AKR1D1, RAB5IF, SANBR, TBC1D13, RAPGEF6, FAM222B, THOC3, UHRF2, CCDC169, GREM2, TRIM6-TRIM34, TRIM34,
CLEC2D, ATPSCKMT, CPNE2, LMAN1, SLC5A9, OSER1, YTHDC2, TRAK2, TGIF2-RAB5IF, ZDHHC3, MOB3A

Gene list: hsa-miR-513c
microRNA 513c. microRNAs (miRNAs) are short (20-24 nt) non-coding RNAs that are involved in post-transcriptional regulation of gene expression in multicellular organisms by affecting both the stability and translation of mRNAs. miRNAs are transcribed by RNA polymerase II as part of capped and polyadenylated primary transcripts (pri-miRNAs) that can be either protein-coding or non-coding. The primary transcript is cleaved by the Drosha ribonuclease III enzyme to produce an approximately 70-nt stem-loop precursor miRNA (pre-miRNA), which is further cleaved by the cytoplasmic Dicer ribonuclease to generate the mature miRNA and antisense miRNA star (miRNA*) products. The mature miRNA is incorporated into a RNA-induced silencing complex (RISC), which recognizes target mRNAs through imperfect base pairing with the miRNA and most commonly results in translational inhibition or destabilization of the target mRNA. The RefSeq represents the predicted microRNA stem-loop. [provided by RefSeq, Sep 2009] (NCBI Entrez Gene Database, 100302114)
Link: http://www.targetscan.org/cgi-bin/targetscan/vert_70/targetscan.cgi?mirg=hsa-miR-513c
